Organism: Mus musculus
Source: PANTHER Pathway, Enrichment Map gene sets
Note: members projected from human orthologs

Genes (3):
Tph1 Tph2 Ddc

Pathway: 5-Hydroxytryptamine biosynthesis
Identifier: P04371
